# Ganglioside GD2 (d18:1/22:0)

Organism: Homo sapiens
Source: Harmonizome dataset HMDB Metabolites of Enzymes
Set type: metabolite
Association: protein-metabolite associations by manual literature curation
Measurement: association by literature curation

Genes (39):
- B3GALT5 (beta-1,3-galactosyltransferase 5)
- B3GNT5 (UDP-GlcNAc:betaGal beta-1,3-N-acetylglucosaminyltransferase 5)
- CD1A (CD1a molecule)
- CD1B (CD1b molecule)
- CD1C (CD1c molecule)
- CD1D (CD1d molecule)
- CD1E (CD1e molecule)
- CPTP (ceramide-1-phosphate transfer protein)
- GBA2 (glucosylceramidase beta 2)
- GBGT1 (globoside alpha-1,3-N-acetylgalactosaminyltransferase 1 (FORS blood group))
- GLTP (glycolipid transfer protein)
- GLTPD2 (glycolipid transfer protein domain containing 2)
- GM2A (ganglioside GM2 activator)
- GPAA1 (glycosylphosphatidylinositol anchor attachment 1)
- LBP (lipopolysaccharide binding protein)
- NPC2 (NPC intracellular cholesterol transporter 2)
- PIGA (phosphatidylinositol glycan anchor biosynthesis class A)
- PIGB (phosphatidylinositol glycan anchor biosynthesis class B)
- PIGC (phosphatidylinositol glycan anchor biosynthesis class C)
- PIGF (phosphatidylinositol glycan anchor biosynthesis class F)
- PIGG (phosphatidylinositol glycan anchor biosynthesis class G (EMM blood group))
- PIGH (phosphatidylinositol glycan anchor biosynthesis class H)
- PIGK (phosphatidylinositol glycan anchor biosynthesis class K)
- PIGL (phosphatidylinositol glycan anchor biosynthesis class L)
- PIGM (phosphatidylinositol glycan anchor biosynthesis class M)
- PIGN (phosphatidylinositol glycan anchor biosynthesis class N)
- PIGO (phosphatidylinositol glycan anchor biosynthesis class O)
- PIGP (phosphatidylinositol glycan anchor biosynthesis class P)
- PIGQ (phosphatidylinositol glycan anchor biosynthesis class Q)
- PIGS (phosphatidylinositol glycan anchor biosynthesis class S)
- PIGT (phosphatidylinositol glycan anchor biosynthesis class T)
- PIGU (phosphatidylinositol glycan anchor biosynthesis class U)
- PIGV (phosphatidylinositol glycan anchor biosynthesis class V)
- PIGW (phosphatidylinositol glycan anchor biosynthesis class W)
- PIGX (phosphatidylinositol glycan anchor biosynthesis class X)
- PIGY (phosphatidylinositol glycan anchor biosynthesis class Y)
- PIGZ (phosphatidylinositol glycan anchor biosynthesis class Z (Gwada blood group))
- PLEKHA8 (pleckstrin homology domain containing A8)
- PLEKHA8P1 (pleckstrin homology domain containing A8 pseudogene 1)

Link: http://www.hmdb.ca/metabolites/HMDB04928
